Organism: Homo sapiens
Source: Enrichr library Virus-Host PPI P-HIPSTer 2020
Set type: human proteins that interact, or are predicted to interact, with a virus or viral protein
Resource: http://phipster.org/

Genes (79):
APP ARRB2 BAIAP2L2 BRCA1 BTAF1 CHD1 CHD1L CHD2 CHD3 CHD6 CHD9 DDX1 DDX17 DDX18 DDX20 DDX21 DDX23 DDX24 DDX25 DDX27 DDX28 DDX31 DDX39A DDX39B DDX3X
DDX4 DDX41 DDX42 DDX43 DDX46 DDX47 DDX5 DDX50 DDX51 DDX52 DDX53 DDX54 DDX56 DDX59 DDX6 DHX8 DHX9 EIF4A1 EIF4A2 EIF4A3 EIF4G3 ELAVL1 EP300 EP400 ERCC6
ERCC6L2 GRB2 HDAC1 HLTF HNRNPR HSPA8 INO80 MAGOH MAGOHB NUCLEOLIN NUP214 PABPC1 PDCD4 RECQL4 SMARCA4 SMARCA5 SMARCAD1 SMARCAL1 SRC STAT3 TDRD12 TK1 TTF2 UBC VCP
YWHAG YWHAQ YWHAZ ZRANB3

Set: Orf virus ORF095 DNA helicase
